Set: REACTOME_GLYCOSAMINOGLYCAN_PROTEIN_LINKAGE_REGION_BIOSYNTHESIS
Species: Homo sapiens
Database: MSigDB 2026.2.Hs, Reactome pathways
Description: Glycosaminoglycan-protein linkage region biosynthesis
Exact source: R-HSA-1971475

Members (29):
BCAN XYLT1 B3GAT3 GPC3 SDC3 FAM20B VCAN UXS1 B4GALT7 GPC2 DCN HSPG2 SDC4 XYLT2 SDC1 B3GALT6 B3GAT1 PXYLP1 SDC2 B3GAT2 GPC4 BGN GPC5 NCAN AGRN
GPC1 CSPG5 GPC6 CSPG4
